Organism: Homo sapiens
Source: Enrichr library Rummagene kinases
Set type: gene sets mined from supplementary tables of open-access papers
Resource: https://rummagene.com/

Genes (387):
EHD2, RNF181, ATP2C2, HCFC1R1, RPL7, RTL8B, HSF4, LIN7B, BHLHE40, KBTBD11, FN1, ITFG2, PRRC2B, CDC42, ADGRE5, GEM, UROD, RNASE10, SMTN, HSPA9, PGAM2, RPS28, CPS1, MAN1C1, NMT1,
CEACAM19, ZNF583, CAP2, EMP2, CACNB2, NDUFS2, COX5A, SEC61A1, RHOT2, SELENOM, SLC2A4, NRTN, RABAC1, MYL3, FABP4, ADAM12, PKNOX2, ITGA3, SLC12A7, DUS3L, IL17RB, PPIG, NUDT4, RPS27, PPP1R1C,
EEF2K, ENO3, HSPB1, RCC1, G0S2, CREB3, EPOR, JUNB, RBX1, DMAC2, MAPKAPK3, TM4SF1, GAPDH, PSME2, FLOT1, MUS81, ENDOV, RSU1, NR4A1, FBXO44, GRAMD1A, CCDC71, TTYH2, SGSM1, SERF2,
PGM2L1, RCCD1, FLT3, PFKM, GAS2, KLHL21, APOBEC2, GGT7, PRRC1, HSPA1A, RTL8C, LDHA, ZMPSTE24, GTF2F1, ADGRE2, EML1, CNTNAP3B, RNF122, GPT, NXN, TRABD, SNRPA1, SMYD1, MYT1L, CSRP3,
RUSC1, CPTP, CES2, PFDN6, TMA7, RPL13A, SNRPD2, DUSP22, LIX1L, CRKL, FABP3, SSNA1, ABCA7, HSPB7, CORO6, GMEB1, AURKAIP1, ACMSD, NIPSNAP3B, SOCS3, HRH2, GRK5, CYC1, TESC, RPL34,
MCTP2, B3GAT2, BLVRB, SIPA1L3, TPM2, CENPT, G6PD, NDUFA3, FAM219B, MTCH1, NIPSNAP3A, GPRC5B, BRF1, SLC29A1, SMPD1, PFKFB2, TSLP, SPACA6, TMEM63B, CNTNAP3C, MAP2K1, DUSP3, TEAD2, TNNT2, IFRD2,
EPB41, TMA7B, PFDN5, GARIN1A, ZNF260, SF3A2, SBK1, ETNPPL, PEX10, JUP, LPCAT4, DOP1B, LMNA, FBXO46, CDC37, THAP7, HSPA1B, SYNM, TLL2, CWC25, DNAJA3, CLNK, ESRRA, A2M, MID1IP1,
NAPRT, MYL6, FOS, KLF6, APEX1, SHISA4, RNF220, VPS35, IDH2, POLD2, RPLP2, SNRPGP15, SLC33A2, FAM76A, CA1, ARRDC1, RHOA, PKM, TCEA2, MEIS1, MYO9B, PTMA, ARL3, CRIP2, LRRC10,
SIRT6, RAB26, MTSS2, PSMA7, RTL8A, PTBP1, GSS, ATP5IF1, SUMF2, NKX2-5, FUCA2, CKM, TMEM38A, COPS6, RHOT1, MCRS1, EDF1, ABCB9, HOOK2, CIAO2B, SELENOK, SERPINE1, PTGES2, EXPH5, SNU13,
PYGM, PPP1R3C, ENO1, RNF167, TBX20, PNRC1, H2BC5, TOM1, S100A16, CCDC179, MTA1, LRSAM1, OS9, PPP1R16A, CXADR, ADRB1, GADD45B, BOLA3, ZNF574, RCAN3, CNTNAP3, USP39, TMEM168, DISC1, PITPNM2,
SELENOS, PTP4A3, PKP4, PTOV1, MAP3K14, OST4, PIM3, SNRPG, ARHGEF3, RASSF3, B4GALNT3, ACTG1, MRPL14, PPP1R13L, PPARGC1B, B4GALNT2, TIMP1, SYT12, CD63, RPL21, SMTNL2, QRFPR, S100A10, STOML2, LRRC14B,
STXBP6, UQCR11, ENO4, TCEA3, YWHAZ, RCAN1, SLC4A3, SLC27A5, PMP22, CD276, URM1, FBLIM1, RELB, TEX2, SEC61B, DUSP1, SPDYE4, AKAP9, TMEM65, CCDC12, MPG, KIFC3, NMRK2, HDAC11, GNG7,
NDUFV1, CXXC1, NR4A3, POR, ATP5ME, INPP5J, CDH4, RPS6KB2, BCL11A, ARFGAP3, HACL2, LRRC17, CHPF, PBX1, RBFOX1, HDAC1, CREB3L1, GJA1, POFUT4, RAPGEFL1, DPAGT1, LAMA5, PHF1, CCL2, DNAJB1,
NAPA, ARL16, GALNTL6, MEIS2, MSRB1, TOB1, EHD4, ARID3A, SPHKAP, ATP5MC1, GPS2, RPS17, SCPEP1, ZNF607, EMC8, MLXIPL, SCART1, TUFM, STAT3, TRIP10, PAXX, COMTD1, RHOF, XRCC6, CAMKMT,
LRP1, ZBTB43, SPAG16, TLE2, ASB10, NEIL1, CCDC9B, MRPS12, TOGARAM2, CALU, ACTB, ATP2B4, RPL27, CLASRP, CERS4, PLN, GPI, GCLM, BZW2, MAP3K11, LHFPL6, PLA2G2A, MRPL34, ROBO2, TMEM70,
ISOC1, ASAP3, HIVEP3, BSG, H1-0, TIMM44, RPL3L, STEAP2, CNN1, SREBF1, HMOX2, MMP15

Gene list: PMC9528698-NIHMS1835045-supplement-Supp Table 11 2.Xlsx-Control TTN-Gene TTN
Study: PMC9528698
